Organism: Homo sapiens
Source: Harmonizome dataset DGIdb Drug Targets 2026
Set type: drug
Association: protein-drug associations by data aggregation and curation
Measurement: association by data aggregation

Genes (37):
- DNAAF9 (dynein axonemal assembly factor 9)
- OASL (2'-5'-oligoadenylate synthetase like)
- IFIT1 (interferon induced protein with tetratricopeptide repeats 1)
- CARD16 (caspase recruitment domain family member 16)
- CST3 (cystatin C)
- TUT7 (terminal uridylyl transferase 7)
- MICB (MHC class I polypeptide-related sequence B)
- IL21R (interleukin 21 receptor)
- CYP2R1 (cytochrome P450 family 2 subfamily R member 1)
- OAS1 (2'-5'-oligoadenylate synthetase 1)
- KLRK1 (killer cell lectin like receptor K1)
- KRT18 (keratin 18)
- SOCS3 (suppressor of cytokine signaling 3)
- FTO (FTO alpha-ketoglutarate dependent dioxygenase)
- VIP (vasoactive intestinal peptide)
- IMPDH1 (inosine monophosphate dehydrogenase 1)
- SLC28A2 (solute carrier family 28 member 2)
- ANGPT2 (angiopoietin 2)
- IL18 (interleukin 18)
- HLA-C (major histocompatibility complex, class I, C)
- VWF (von Willebrand factor)
- IMPDH2 (inosine monophosphate dehydrogenase 2)
- MMP1 (matrix metallopeptidase 1)
- SLC29A1 (solute carrier family 29 member 1 (Augustine blood group))
- CASP1 (caspase 1)
- HLA-B (major histocompatibility complex, class I, B)
- BCL2 (BCL2 apoptosis regulator)
- CTLA4 (cytotoxic T-lymphocyte associated protein 4)
- HLA-A (major histocompatibility complex, class I, A)
- IL6 (interleukin 6)
- SLC6A4 (solute carrier family 6 member 4)
- CXCL8 (C-X-C motif chemokine ligand 8)
- VDR (vitamin D receptor)
- RORC (RAR related orphan receptor C)
- EGFR (epidermal growth factor receptor)
- ALDH1A1 (aldehyde dehydrogenase 1 family member A1)
- TP53 (tumor protein p53)

Set: RIBAVIRIN
A 1-ribosyltriazole that is the 1-ribofuranosyl derivative of 1,2,4-triazole-3-carboxamide. An inhibitor of HCV polymerase. (Chemical Entities of Biological Interest Ontology, CHEBI_63580)
Link: https://dgidb.org/results?searchType=drug&searchTerms=RIBAVIRIN
